cellular response to oxygen levels
Gallus gallus, Gene Ontology annotations

Any process that results in a change in state or activity of a cell (in terms of movement, secretion, enzyme production, gene expression, etc.) as a result of a stimulus reflecting the presence, absence, or concentration of oxygen.

Identifier: GO:0071453
Parent terms: is a response to oxygen levels; is a cellular response to chemical stimulus
Child terms with annotated genes: cellular response to decreased oxygen levels (38); cellular response to increased oxygen levels (9)
Aspect: biological process
Evidence codes: IEA electronic annotation

Genes annotated directly (1):
- NDUFS2 (NADH:ubiquinone oxidoreductase core subunit S2): involved in, IEA

Further genes annotated to more specific terms (47):
- ACAA2 (acetyl-CoA acyltransferase 2)
- SIRT2 (sirtuin 2)
- ATP6V1A (ATPase H+ transporting V1 subunit A)
- CPEB2 (cytoplasmic polyadenylation element binding protein 2)
- ATP6V0A2 (ATPase H+ transporting V0 subunit a2)
- PINK1 (PTEN induced putative kinase 1)
- CAV1 (caveolin 1)
- COX16 (COX16, cytochrome c oxidase assembly homolog)
- NKX3-1 (NK3 homeobox 1)
- FOXO1 (forkhead box O1)
- AQP1 (aquaporin 1)
- GATA6 (GATA binding protein 6)
- FAM162A (family with sequence similarity 162 member A)
- TBL2 (transducin (beta)-like 2)
- EGLN3 (egl-9 family hypoxia inducible factor 3)
- P4HB (prolyl 4-hydroxylase subunit beta)
- BNIP3 (BCL2 interacting protein 3)
- SFRP1 (secreted frizzled related protein 1)
- MTOR (mechanistic target of rapamycin)
- ADAM8 (ADAM metallopeptidase domain 8)
- GLTSCR2 (glioma tumor suppressor candidate region gene 2)
- NOTCH1 (notch 1)
- MYC (v-myc avian myelocytomatosis viral oncogene homolog)
- ATF2 (activating transcription factor 2)
- ATP6V0D1 (ATPase H+ transporting V0 subunit d1)
- ATG7 (autophagy related 7)
- FAM162BL (family with sequence similarity 162 member B like)
- ATP6V1G1 (ATPase H+ transporting V1 subunit G1)
- A0A8V1A7Z6
- EGLN1 (egl-9 family hypoxia inducible factor 1)
- UBQLN1 (ubiquilin 1)
- TMEM199 (transmembrane protein 199)
- SIRT1 (sirtuin 1)
- NFE2L2 (nuclear factor, erythroid 2 like 2)
- ADO (2-aminoethanethiol dioxygenase)
- HP1BP3 (heterochromatin protein 1 binding protein 3)
- TERT (telomerase reverse transcriptase)
- ANGPT4 (angiopoietin 4)
- HIF1A (hypoxia inducible factor 1 alpha subunit)
- OPRD1 (opioid receptor delta 1)
- NDRG1 (N-myc downstream regulated 1)
- FABP1 (fatty acid binding protein 1)
- RGCC (regulator of cell cycle)
- MDM2 (MDM2 proto-oncogene)
- FAS (Fas cell surface death receptor)
- TWIST1 (twist family bHLH transcription factor 1)
- PDK1 (pyruvate dehydrogenase kinase 1)
